Disease: Cyclic neutropenia
Species: Homo sapiens
Database: DisGeNET, all sources
UMLS: C0221023
Class: Disease or Syndrome

Score 0.3 or more (1):
ELANE

Score below 0.1, mostly text-mined (51):
- CSF3 (colony stimulating factor 3)
- CSF3R (colony stimulating factor 3 receptor)
- SHH (sonic hedgehog signaling molecule)
- UGT1A1 (UDP glucuronosyltransferase family 1 member A1)
- ADA (adenosine deaminase)
- AGTR1 (angiotensin II receptor type 1)
- ALB (albumin)
- CCND1 (cyclin D1)
- C4A (complement C4A (Chido/Rodgers blood group))
- C4B (complement C4B (Chido/Rodgers blood group))
- CALR (calreticulin)
- CASP3 (caspase 3)
- CD34 (CD34 molecule)
- CORT (cortistatin)
- FLT3 (fms related receptor tyrosine kinase 3)
- HOXB8 (homeobox B8)
- HTR1B (5-hydroxytryptamine receptor 1B)
- IL1R1 (interleukin 1 receptor type 1)
- KRAS (KRas proto-oncogene, GTPase)
- LIMK2 (LIM domain kinase 2)
- MPZ (myelin protein zero)
- NFE2L2 (NFE2 like bZIP transcription factor 2)
- PNP (purine nucleoside phosphorylase)
- NPM1 (nucleophosmin 1)
- PAX6 (paired box 6)
- PGR (progesterone receptor)
- POMC (proopiomelanocortin)
- PPARG (peroxisome proliferator activated receptor gamma)
- PRKAA1 (protein kinase AMP-activated catalytic subunit alpha 1)
- PRKAA2 (protein kinase AMP-activated catalytic subunit alpha 2)
- PRKAB1 (protein kinase AMP-activated non-catalytic subunit beta 1)
- MAPK8 (mitogen-activated protein kinase 8)
- PTGS2 (prostaglandin-endoperoxide synthase 2)
- AURKA (aurora kinase A)
- TNF (tumor necrosis factor)
- SLC35A2 (solute carrier family 35 member A2)
- UGT1A (UDP glucuronosyltransferase family 1 member A complex locus)
- COIL (coilin)
- EEA1 (early endosome antigen 1)
- KEAP1 (kelch like ECH associated protein 1)
- PRPF31 (pre-mRNA processing factor 31)
- DUOX2 (dual oxidase 2)
- LEF1 (lymphoid enhancer binding factor 1)
- WDR48 (WD repeat domain 48)
- LRRC4C (leucine rich repeat containing 4C)
- NT5C1A (5'-nucleotidase, cytosolic IA)
- CNDP1 (carnosine dipeptidase 1)
- LHX4 (LIM homeobox 4)
- G6PC3 (glucose-6-phosphatase catalytic subunit 3)
- MIR122 (microRNA 122)
- C4B_2 (complement component 4B (Chido/Rodgers blood group), copy 2)
